# microcellular tegmental nucleus

Organism: Mus musculus (genes given as human orthologs)
Source: Harmonizome dataset Allen Brain Atlas Adult Mouse Brain Tissue Gene Expression Profiles
Set type: tissue
Association: gene-tissue associations by differential expression of gene across tissues
Measurement: gene expression by in situ hybridization

High expression (1467):
SYF2, ABHD15, SERPIND1, NT5E, LY6G6D, MYLIP, NINJ2, EFEMP1, FMR1, CYTH4, KIF4A, ITM2A, NAPSA, RPS27L, ADAMTS7, TEX36, EGFL8, GATAD2A, TIRAP, SPATA46, EYA2, TMEM82, ALDH1A2, FBXW9, TCIM,
MICB, SETDB1, CDCP1, PDE3B, NUP160, RBM48, ITIH4, CYSRT1, NR2E3, SPMIP5, GJB6, RTL4, NR6A1, CXCR5, NTAN1, FDXACB1, COL1A1, FERMT2, AEBP1, C5orf46, GPR15, STYK1, CMTM2, SGK2, PLAT,
PAX5, DCAF6, TSPAN8, TTC21B, ZBTB12, ARSA, PTH2R, C1orf185, TNFRSF18, OR2AG1, PRKAG3, DDR2, ZFP36, KCNK6, BNC2, RIPOR3, SLC6A20, MFNG, MYO1F, SLC6A12, PIGN, XAF1, HK3, IL24, SCLY,
CUL2, PHAF1, CNKSR1, CTSE, C15orf40, NT5C2, CST5, FOXD1, CFL1, ADAMTS2, MBTD1, MEGF6, UBE4A, GATA6, NSUN2, OR13D1, CCR1, SLC43A1, BMP2, PARP14, ZNF711, SUPT5H, ALG8, SPIDR, UPK1A,
YOD1, VSIG2, PALM2AKAP2, FBRSL1, RNF4, CCDC51, LRRC56, WDR11, SLC6A13, HEXA, PRSS56, TBX19, CRISPLD1, MYF6, FAM167B, BARX1, KLRD1, SLC13A4, TSPYL5, OLFML3, TLE6, SLC38A10, LDLRAD3, ALDH7A1, DKK1,
CDH12, SYCP1, FCGRT, JMY, TMEM240, ZFP41, OTUD6A, BEST1, PLCH1, COX10, PDGFRA, JHY, ANPEP, ALOX5AP, MRPL44, CCDC166, SLC19A1, STMND1, NPHS2, WNT3A, HPSE, SH3BP2, STK33, TRIP6, MTSS2,
UBE2L6, CYP20A1, INTS4, LYG1, P2RY12, CCL19, ANKIB1, EDN1, IL18R1, DENND1C, PFN4, TRMT44, SLC16A11, UBAP1, SCARF2, LPO, SLC16A3, TRIP11, PLD4, P3H2, ARMC12, RS1, COLEC12, SNX4, UVSSA,
FTSJ1, GYPC, SMOC1, COL13A1, SLAMF6, EFCAB7, VPREB3, LSP1, OAS3, LRRC14B, GLMN, RNASE1, SLC27A5, CCDC182, EEPD1, WNT5A, GRXCR1, HGF, EGFR, ICOS, COMTD1, VTN, SOCS4, LRTM1, TRAM1,
AZI2, MMP10, NUDT12, MRC2, CD200R1, GRPEL2, ATP13A5, GPC5, DRAXIN, MAPT, MBD5, RNF24, TMEM267, LY6G5C, STX19, XDH, AQP8, LTBP4, LCP2, WASHC3, PCED1B, SNED1, SLC25A10, DSE, ZC3H10,
PRF1, UACA, CALU, NUP88, PKP4, RENBP, PASK, PTGDS, APOA2, ART1, LOXL4, NRN1L, SLC9A4, SERPINB12, ARSI, PGK2, DPY19L4, MPPED2, FLI1, IL33R, MYL9, KLHDC7A, ALOXE3, PGF, TERF2IP,
RHOBTB1, CENATAC, CRYBB1, BORCS8, WIPF1, CLPSL2, ATP4B, B3GNT7, AK3, DECR1, UBTD1, DNMT3B, SMG6, INO80C, DOCK5, RHOH, KLK12, SUCLG2, PLCG1, POLR3G, MTX1, PRG2, OPN1LW, MYF5, MAD2L1BP,
SLC26A11, ADA, DCTPP1, UGT1A1, REEP3, NOX4, TAAR9, VWF, VPS53, SCX, ZNF174, SLC47A1, TMEM100, BMP4, ITGB7, GRAMD2A, C7, UNC13C, THBD, NUDT17, TBX4, UBD, MCOLN2, MARVELD1, OR1M1,
SBK3, SRGAP1, SLC41A1, PROS1, ARPC5L, CA9, NEK4, C1orf56, UPP1, SPINT1, PXMP4, DUOXA2, SNRNP25, NID1, COL4A6, RPP40, CRISPLD2, IRX3, NUPR2, MYOC, IFI16, CFAP74, KCNMB2, HAL, PARP10,
FCMR, UNC45B, BST1, TNNI2, VGLL1, EFCAB9, HIGD1C, SLC22A8, FAM180A, BRSK1, PSMD6, TMEM71, USP4, COXFA4L3, HOXC9, CFL2, TIMP3, NPNT, MRO, PHLDB1, HAUS3, AIRIM, MLLT1, HMGCS2, OR51F2,
MRPL48, TRIM68, CYBA, FDX1, DIAPH3, KCTD18, OR5I1, ITGB2, FAM90A1, SIL1, GALK1, CALCRL, METTL16, REG3G, NXT2, TIFA, FGL2, GOLPH3L, ITGB1, OPTC, PDGFB, THNSL1, NLRP6, STYXL2, MMP14,
TRPM8, OR8H1, UPK3B, PCDHA6, IGF2, ANKRD16, RASIP1, IRX2, SHBG, PEAR1, SSUH2, F8, ITIH2, PRRG4, OPA3, GLI3, LIMS2, MRNIP, ANGPTL2, GCNT2, FAM209B, ABCA12, SPARC, CAVIN1, MGAT4C,
RP1, MRPS35, SLC7A11, ACKR5, HP, RGMB, ZDHHC13, SLC3A1, CFI, H2BC18, ENG, TREM1, KRTAP13-2, SERPINA12, IGHMBP2, CHST9, LRRC69, ANGPT2, C6orf141, SERPINB13, RBM18, CATSPERD, METTL6, GFI1, RNF40,
AURKC, CYP2J2, ITIH5, CRY1, SAP18, CACHD1, SLC12A7, NMI, CLIC4, CNBD2, IER5L, C4orf36, TEX12, MMP19, LIPM, TAF3, ZNF778, IGFBP6, FHIP2A, SDHAF3, NRL, POU3F2, RAB11B, PLEKHF1, LCN12,
CCR8, ARHGDIB, CNOT6, SCIN, TIMP1, IRGM, AK1, CFAP90, LEMD2, GK5, KRT13, UBQLN4, ZNF665, MATN4, SGF29, TCAF1, PPA2, CSRP3, RNASE11, NME3, LOC100652824, MVP, ICAM2, MEX3C, ANKK1,
CD300E, UTP4, GATA4, BTN2A2, ZNF282, WNT9A, ROBO4, NYAP2, PIAS2, KIAA0825, PROC, GSTM5, CARD11, TPCN2, GMDS, FGFBP3, MYO15A, WDR35, CFAP107, PCYT1A, NIPA2, ARSK, UGT3A1, SEMA3D, THEM5,
CAD, C5AR2, RAD9B, ARL9, SLC13A3, FAM13C, CST8, BDH2, TRIQK, ZNF691, SERPINH1, MARVELD2, THAP7, NEK2, CCL24, FREY1, PLEKHO2, INTS15, TNFRSF1A, CFH, GFPT2, APBA1, INVS, POP7, MST1R,
PHPT1, MRI1, KCTD19, IFT172, CSF2RA, GLI2, UQCC6, NFKBIL1, NCBP1, ABRAXAS1, TRIB2, PARP12, KLF15, CARD19, TUBA1B, GUCA2A, WTIP, NYX, GRK6, B3GNT8, NIBAN2, TMEM45A, CFB, KCNK5, FBXO47,
CEP250, CERS2, SEPTIN6, EDARADD, SLC16A12, SYAP1, ZC3H7B, KRTCAP3, PIWIL4, ITPRIP, ZFYVE19, GIGYF2, SLC31A2, MRPS18C, SERP1, RSL24D1, AXL, CIMIP6, ANO9, NUP58, PHGDH, NXNL2, PLAG1, LPIN3, SYNJ1,
FAU, C19orf81, ZIC4, AP3D1, CATSPERG, USP18, PLEK2, TATDN3, ASXL3, ISYNA1, EIF3C, BGN, MYO1C, CENPU, PARP3, BMP5, KEL, RPE65, INKA1, THBS2, FABP12, VCL, SUZ12, RPL31, FBLN1,
UQCRQ, LPAR1, NUDT2, VEGFA, LASP1, BCHE, SPAG1, RAC3, CMKLR2, CFAP119, HTRA3, MRGPRX1, COL1A2, ZNF426, ZMIZ1, TSPAN31, C12orf56, RARG, AMDHD2, TRIM6-TRIM34, ZNF48, DDX31, SLC9A2, EIF2B1, PLA2G10,
PLSCR5, FOXC1, RBM39, CBR4, TEX9, KRT7, LAPTM4A, HLA-DQA1, LIMA1, WDSUB1, DRC5, CD14, HADH, TATDN2, AKAP3, COPG1, CPSF2, SLC38A11, ACAT1, WWC1, DET1, APOC4, MIOS, SASH3, TAX1BP3,
CCNG1, POLE2, DTYMK, RALGDS, TPD52, PIPOX, CDCA5, ADAD1, MCOLN3, FAP, ABCA9, CCDC14, AAMDC, TKFC, CTSF, NAGPA, ABCA6, UBE2Z, TMEM135, AMN, SERPINB7, IL12RB2, HLTF, C16orf78, MAP3K6,
VSTM4, SPECC1, ERO1A, TRPC7, SLC25A20, TANGO2, ANXA2, TMA16, EIF3L, CHST15, SH2D1A, IRX4, ADRB2, RALBP1, ZFHX3, SESTD1, FBN1, ZNF558, PLCZ1, PDCD2L, HYLS1, NCF4, GFOD2, SCARF1, C11orf86,
MCUR1, KRT79, MEOX1, ANKRD40, TRMT1L, GPX5, MEIS3, NUP210L, ERICH6B, PNPLA3, ESCO2, CSTF3, VPS28, GJA1, MGP, PIN4, VEGFC, NOTCH3, BPGM, OSTF1, MXRA8, RWDD4, EPYC, CAPS2, SLC23A1,
NUP42, DRAM2, MED1, RBP2, RNASE12, TINAGL1, CD247, MBD4, DDX6, ITGBL1, ALOX12, TMEM14C, TLCD4, PTN, FITM1, LRMDA, PLEC, EPB41L4B, HSF5, CTSW, FNDC4, DAB2, CLEC4M, PSMB9, NFE2L3,
KLRG2, USP24, ZBTB44, DUT, OR10A2, HUS1, ITGAE, ADGRE5, KIF27, VSIG10L, MUC20, PDXP, NOL6, RUNX1T1, ANAPC16, TCF19, CFD, OR14J1, DPH1, DERL1, C2CD4C, DUS2, SPNS3, ACER2, CYP3A7,
ZNF580, CHM, PPP1R3C, TSC22D2, PDE6A, KRT76, COL9A2, PUS7L, BCAS1, RASSF7, MAP1B, FLNC, SP6, FN1, SPAG9, VPS33B, CFAP184, CD38, LRCOL1, NEMP2, COMMD5, TKTL2, NEURL3, SMIM24, HDAC10,
LSM2, GRN, SBF1, LAMA5, COCH, CCN5, VIM, AREL1, A4GNT, PSMB5, NFYC, ESRP2, SLC12A5, ACBD6, QTRT2, SHARPIN, FER1L5, LRRC39, PQBP1, SMPDL3B, RILP, TSPO, C3AR1, PLPP7, FNTB,
SLC16A9, OR7A17, LOC102723899, COL6A2, COMMD1, RNF216, B2M, STUB1, SLC26A2, NID2, ABCB7, SLFN5, NAGA, PCGF1, FANCB, UBQLN3, ARFIP2, KCNK10, LZTFL1, RNF10, ZC4H2, RFTN1, CREB5, RAB39A, SMARCAD1,
LARP7, GBP6, PBX3, LRRC20, TESPA1, RAB3A, RPL7, CHRNA9, TRNAU1AP, CBY1, GSAP, ACTN2, UCMA, ANGPT1, COPS7B, ASB11, OR5J2, OR2T1, PHF10, PKMYT1, SIX5, ATP1A2, CSHL1, NLN, DPP3,
IP6K3, CMBL, OR52B2, GSTCD, GDF9, ADAP2, GCM1, OR6F1, INCENP, DMAP1, IGFBP5, CCDC171, SEPTIN12, STOML3, C19orf25, SPSB2, SPEM1, POLR3GL, PRDM9, CXCR6, MRPL55, ARIH2, MMP2, SLC30A8, VANGL2,
TMEM64, CPED1, ATXN3, CYB5D2, CCNB3, RNF213, MEGF10, H2BC7, CCN2, CRTAP, HP1BP3, PPP3CC, SLC37A2, RNASET2, FAM221A, LRP1, TEAD2, SNORC, ARMH3, WDR5B, PCID2, BPIFB2, KCNA7, MS4A2, LECT2,
CDC73, SACK1C, CAPNS1, TBATA, DCBLD1, PSCA, MMS22L, SPINT4, PDZK1IP1, GPR4, CEMIP, SLC66A1, TGFB1, CDH1, TMIE, DNAJA2, ZNF334, XRCC1, YTHDF3, CYB561A3, TNFSF18, PLA2G15, PIK3C3, SYNGR4, NME7,
TDRD6, AMPD1, ANGPTL3, ARMCX2, TRAM1L1, KPLCE, GBP3, VIP, ULK1, ABCC1, STAB1, SCPEP1, APEX1, GLOD4, CP, NOP16, TMEM174, OR4D5, HEPHL1, EXO5, ZNF384, ZBTB34, DNASE2, EPHX1, MPG,
SDR16C5, SPATA3, MPZL2, PSAP, COL5A1, TRIM17, TPCN1, NEB, SLC15A1, EMP2, NPAT, OGFOD3, DDIAS, GPR39, GPX8, FAM89A, MMP8, GNGT2, SFXN1, ENPP1, APLNR, GXYLT2, ZNF622, SLC50A1, EVA1C,
GDAP1L1, CILK1, SLC71A2, HAPSTR1, CD70, CIMAP1A, RRP9, CSN3, LNX2, ECM2, CAPRIN2, KLB, HPS6, HEPH, SELENBP1, CHD1, GK, TREML2, DYNLT5, CBR3, PLCXD3, POU2AF2, BTBD6, EFCAB6, MIDEAS,
USB1, CYP1A2, B3GALT4, PPP2R5D, GTF2E2, PHEX, IL17B, STAT5A, VSIG8, PLA2R1, ME3, CHRNA7, PP2D1, RNF141, SYPL2, SLAIN2, TMED5, GASK1B, TMEM140, OR7C2, LAMP2, E2F2, ZNF226, SEMA4C, ANXA10,
CD300A, CES3, UVRAG, AFM, TRIM42, ACE2, SLC25A34, TLE2, FAM91A1, SEMA3F, CES4A, ZNF239, RNF135, HNRNPD, RPP25, WDFY1, EIF3G, SLC15A5, IFITM5, TSG101, PRDM6, ERCC4, ANKRD2, RAB21, CD177,
MYL6, ZPLD1, POFUT4, SPIC, PTPRN2, MRRF, C1QC, APOE, TPPP2, PCOLCE, SAMD4A, COQ10A, KERA, BTLA, ASPDH, SPO11, CRISP2, C2, CERCAM, C11orf24, DPYS, ZNF263, ECM1, OSR1, SNTG2,
MRPL17, SDS, OR52H1, HAT1, GPR119, FAM47A, ZNF454, TTPA, C15orf61, TMCO4, IFNG, NDN, IFNGR1, CD164, FCER2, IL2RA, AIG1, FZD5, MUC5B, HIPK4, ANKRD9, SEMA6A, IQUB, CAVIN3, STK4,
ZC3HAV1, ROM1, COX4I2, ATP7A, ACTRT3, PUS10, ETV2, GJB2, CPS1, SDCCAG8, TSPO2, LLGL2, CCND3, BCL2L15, MARK1, MGME1, LCAT, PAPPA, FAT4, PATJ, GCLC, ZNF507, TLR6, E2F1, SERPINA1,
DCX, SH2D4B, IGFBP2, XPO4, HELZ, CDH19, YWHAZ, SLC34A3, NSUN3, PHYH, PDX1, SUSD1, PALLD, OSER1, ZNF35, GNG5, SORD, H2BC4, THRAP3, PLEKHG2, PIK3R5, BLZF1, DACT1, EDEM2, ROBO2,
CHCHD6, C1orf52, ELOA, GPR146, PHF14, KATNA1, RNF111, BMPR1A, UNK, RNF144B, ALDH2, GREB1, AP1S3, TSHZ1, GEMIN4, PRDM11, RASA4, TRIM7, MYD88, SLC26A6, WDR25, GCAT, UBL7, DCLK1, NLRC4,
PDHA1, MS4A1, POLR2J, CSK, RAB19, PRXL2C, RAB34, GEMIN6, SP7, SEPTIN14, GAMT, KCNN4, PIK3R6, IGF2BP2, CD63, CHST14, WBP4, UBL4B, CNPPD1, ADGRA3, SNX14, TRRAP, LRRC32, HOXC5, PCDH10,
KIRREL1, FPR2, CNTNAP2, TRPM6, HTR3A, GMNC, DHRS4, STMN2, EXOC2, TIMMDC1, NT5C1B, RAD1, RHBDL2, TOE1, SEC16B, SBNO2, STPG4, ZSWIM7, ATF3, TEP1, EIF1AX, CCRL2, PRKX, ACTL9, ZNF780A,
ADAMTSL3, RPS19, MTR, CIITA, CHST2, ECHDC1, OARD1, MAP3K14, PCDHA4, GOLT1B, TCL1A, GAREM2, ARL5A, SUN3, TENT5D, ADGRA2, SLC20A2, BRCC3, SLC25A18, SULT6B1, CPB1, FOXP3, POM121L2, LAMA1, ARR3,
MOCOS, FGFBP1, FGF4, MASP2, ARHGAP6, KLHL22, TROAP, CD93, DKKL1, WFIKKN2, LYZ, ZNF567, TIMM8B, SSH2, TCN2, TMEM232, RPL24, NSMCE4A, SPATA19, THBS1, SKA1, OTOP1, ANKRD26, NPC2, BMP6,
TAF1C, CHGB, TEX47, CD3D, TBC1D12, DHCR7, TEX13A, CD47, CHL1, NRARP, OVCA2, NARS2, CA3, GRTP1, EEF1D, CHDH, SOAT2, MAPK8IP2, ARHGEF19, TDRD9, ZBTB49, GFAP, ZDHHC16, ZNF354C, UCN3,
ST7, ABO, ADGRF4, PXN, PCDHGA6, KPNA4, PFKFB4, XRCC3, CUL7, CTR9, NCAPH, FKRP, VIT, PSKH1, RPAIN, TCEANC, LRRC26, NBEAL2, PCK1, BOLA3, RNF152, VIPAS39, HSPBAP1, P2RY13, CNTD1,
ZNF496, HS1BP3, CUTC, ANKRD53, CEP192, ANG, FOXR2, PTPMT1, EDNRB, SHMT2, ARHGAP22, RAI2, SLC44A4, GJA5, SPATA31F1, NKG7, CCNI, ENTREP2, SELENOV, ZNF518B, MAGEB18, CHST11, ADPGK, MMP27, NTMT1,
AHRR, ATP11A, AADAC, TSGA13, GAB3, HEY2, WDR12, PLPP5, FLNA, B4GALT2, MRPS34, MEX3A, BNIP3, SDR9C7, KIF22, CYP4F8, INPP5B, IRF7, HOXA7, ZNF473, SNX11, TP53I11, TMEM160, PAX7, C11orf65,
MRPS21, NR3C2, TSPAN6, FXYD3, NADK2, SSC4D, PRMT6, CCDC181, PDSS2, DDX4, HORMAD1, ERAS, MTHFS, NFATC3, POLE3, TAGLN2, ANAPC11, TIFAB, TMED10, OR52L1, MGAT3, OR56A3, GLIS2, ISLR, ERRFI1,
LRP5, MMP28, FBXW5, FBH1, PLA2G2D, ZIC2, KRT27, CCDC73, MYNN, BMP8A, WRN, NOX3, ABCA1, FAIM, KIZ, PTF1A, CPA2, EYA1, AGO3, FYCO1, IL1R2, KANK2, AIFM3, SLC22A12, LGALS2,
TEX30, TAAR2, LHPP, TMPRSS6, FGD4, CIMAP2, ACTA2, WFDC2, DESI1, SLC6A18, SAR1A, DESI2, NUP35, PGD, MTG2, ERBB4, CERS6

Low expression (163):
ZMYM2, IDUA, APMAP, ODAD3, PDCD6, LMF1, SNX13, ITFG2, MSH6, CCDC9B, TADA2B, PDE8A, MYCT1, TSPAN32, RALA, AICDA, APOBR, MRPS2, FAM229B, FAM117A, HAND1, MGAM, WDR4, TMEM40, PIP5K1B,
POT1, IFT81, SLC30A5, TONSL, ATOH8, BRAP, CABLES1, PAICS, TCTN2, NCOR1, PRSS27, TM2D1, TTLL9, PLIN2, CAPN3, PER1, FREM1, TRUB1, SLFNL1, ARK2C, PLXNA2, BBS7, PCDHB5, PRPF18, NPC1L1,
PXYLP1, CXCR1, PRAP1, PTRH2, NAGLU, TGS1, HOXC13, VPS4B, FOXN4, CCDC97, RIOX2, ATG16L1, HMBS, TYSND1, YTHDC1, FAM170A, CFTR, ELK1, PREX1, PEX6, PTPN14, IFT140, GALR2, ATAD2B, ALG6,
THADA, AR, CCDC57, CASS4, DPH7, MRGBP, LMO7, NME2, SPRY2, APOM, PAK1IP1, ANKRD61, DNAJB9, PCSK5, SLC68A1, NDUFA7, MACROD2, ZNF146, ANKS3, ADAMTS6, GADL1, MORC3, BIRC5, CFAP299, BDP1,
UBQLN2, NUCB2, MOSPD2, PEMT, ABHD12B, RPA2, ZNF628, INHBA, OSM, HMGXB3, DRC2, AANAT, HOXA2, DYDC1, CHMP3, C2orf42, ZMYND15, PHOX2A, OTULINL, MREG, TP63, RTL5, TRIP13, DSCAML1, PURG,
SLX4, COL4A3, MPC1, TRPM5, TMEM204, TNXB, DHRS7, ZP3, MTF2, UPF3B, ONECUT2, PPP1R3F, ZNF689, HCAR1, GPBP1L1, PPP1R2, RPL30, EPM2A, PRSS50, PHYKPL, VDR, C16orf95, SMIM5, DUSP9, PLSCR4,
DNAJA4, UTP25, VPS41, IRF8, WFDC5, ZNF3, IRF1, XCL1, SRD5A3, PLA2G1B, FANCI, METTL14, BLTP3A
